microRNA set: FBXO4
Species: Homo sapiens
Database: miEAA, miRTarBase mature

microRNAs (2):
hsa-miR-215-5p, hsa-miR-192-5p
